protein lipoylation
Pseudomonas aeruginosa PAO1, Gene Ontology annotations

The lipoylation of peptidyl-lysine to form peptidyl-N6-lipoyl-L-lysine.

Identifier: GO:0009249
Synonyms: peptidyl-lysine lipoylation; protein-lipoic acid cofactor linkage
Parent terms: is a peptidyl-lysine modification; is a protein maturation
Aspect: biological process
Evidence codes: IBA biological aspect of ancestor; IEA electronic annotation

Genes annotated directly (3):
- lipA (lactonizing lipase): involved in, IEA
- lipB (lipoate-protein ligase B): involved in, IEA
- PA4286 (hypothetical protein): involved in, IBA
